# regulation of proteasomal protein catabolic process

Organism: Homo sapiens
Source: miEAA, miRPathDB GO Biological process mature

microRNAs (12):
- hsa-miR-331-3p
- hsa-miR-101-3p
- hsa-miR-505-5p
- hsa-miR-92a-3p
- hsa-miR-6789-5p
- hsa-miR-203a-3p
- hsa-miR-1180-3p
- hsa-miR-100-5p
- hsa-miR-155-5p
- hsa-miR-484
- hsa-miR-128-1-5p
- hsa-miR-144-3p
